Organism: Nakaseomyces glabratus CBS 138
Source: Gene Ontology annotations
Aspect: molecular function
Evidence codes: IEA electronic annotation

Genes annotated directly: enables, IEA (4):
CAGL0E01265g, CAGL0F08063g, CAGL0I02156g, SLA2

Further genes annotated to more specific terms (4):
- CAGL0A03872g
- CAGL0G03861g
- CAGL0G07579g
- CAGL0J04488g

GO term: phospholipid binding
Binding to a phospholipid, a class of lipids containing phosphoric acid as a mono- or diester.
Identifier: GO:0005543
Parent terms: is a lipid binding
Child terms with annotated genes: phosphatidylserine binding (1); 1-phosphatidylinositol binding (2); phosphatidic acid binding (1); phosphatidylglycerol binding (1); phosphatidylinositol phosphate binding (3)
